Transcription factor: ONECUT1 (one cut homeobox 1)
Organism: Homo sapiens
Source: TFLink, small- and large-scale evidence

Targets (2249):
TNNI3K, SCN1B, BKGD, UGCG, ARGLU1, CCDC18, CYP7A1, SYNJ2BP, ARHGEF12, SMG7, UNC5A, LRATD2, CHAF1A, PPP1R13L, DCAF8L2, SHH, WSB1, CCDC120, ATXN7L3B, LRRC3B, WHAMM, GNAT3, CCDC198, CDK19, CEP63,
TRIB1, RBP7, B4GAT1, RORB, TFRC, AGBL3, FUOM, THAP10, BCO2, MAZ, VAMP8, DNMBP, DSC2, ACYP2, PNP, PPIP5K2, SALL4, PMEL, GPR183, GOLGA1, TMTC4, LANCL2, RUBCN, RBPMS, POMT1,
BAAT, ZFHX4, ZCRB1, C1orf105, MPP3, AP4S1, DUSP22, TRMO, CABYR, MACROH2A1, LATS1, DZIP1L, ABITRAM, MRPS18C, PATZ1, GSS, SMAD5, SLC3A2, KLB, CPB2, ACTRT3, CXCL2, SNRPD2, PHKG2, IL6,
CLDN8, ENTPD8, WWP1, KMT5B, MYOM1, TCERG1, DNAJC19, RBM47, CNOT6L, ZFAND1, NUCKS1, SLC25A25, GTPBP3, KIAA1586, SLC35A4, KAT7, SELENOI, CYTIP, ARHGAP35, FAM81A, CSTF1, PRPF38A, TOMM40L, SEC23IP, NR2F1,
MSRB3, DENND4A, POLA1, CRADD, SLC35A1, KIAA0319L, COA3, SLC5A9, DLG2, FAM9B, OTULINL, TMF1, ALDH4A1, ACY3, ZNF579, VPS25, ORC1, MRPL48, ANXA11, TRAM1L1, HACD2, ADAMTS17, HMSD, UBL4B, HSD17B2,
SLITRK4, ABHD13, ADAMTS9, CDH11, UTP3, HJV, ZFPM2, DTD1, GAPT, FBXO30, ACMSD, SOX2, DDX25, PKD1L3, PSTPIP2, C8orf44, WDR48, STYXL2, CARS2, MARCHF7, SMU1, NDUFB3, AARS2, AUTS2, CFAP77,
OSBPL6, OAT, RP9, FXN, RNF181, NUDCD2, CIB1, CADPS2, EXD1, AURKA, PDCD7, HOXA13, COMMD8, GPR35, NADSYN1, DAGLB, ZNF778, ZGRF1, INO80B, BBX, PIGN, CARF, ZNF532, ARMC8, KCNIP4,
MCU, PHF14, FRRS1L, CDHR3, F11, MITD1, METTL4, LRRTM3, TRAV8-6, IL5, POLR1D, ARL5B, ZFY, FBXO46, MRPS15, HNF4A, SDAD1, CEP162, MOGAT1, IGFBP3, PRPF4, PLEKHF1, ANO6, PGAP1, CRP,
PDGFRA, RICTOR, NVL, TRIM44, H2AC20, ZSCAN16, ESR1, RTL8A, DGCR6L, PCK1, FAM13C, SNRPA1, B4GALT4, RBFOX2, ONECUT1, HEATR1, PPAT, DNAAF6, ELP6, MAFB, C6orf52, CARD8, ZNF516, ANGPTL1, ERFL,
NIBAN1, TMEM177, FMC1, SLC4A4, RELN, ZBTB4, MZF1, DOCK2, NEGR1, BARHL2, MSX2, SPRED3, ARID5B, TTC36, NBR1, PNLIPRP3, PIGB, SLCO1B3, CRPPA, GNPDA1, MYL11, KLF6, REP15, WNK3, HOXA4,
DNAJC2, ATG3, PM20D2, SMIM10L2A, GXYLT1, FZD7, FREM1, IAPP, A1CF, TMED7, COL19A1, ARVCF, EMC8, MFAP3L, DGCR2, CRY2, THOP1, PEAK1, PIKFYVE, AP3S2, TMPRSS6, FN3KRP, ZNF521, CAB39L, C11orf91,
PIERCE2, TOB2, ARMCX5, PHIP, DHX15, MED1, EID1, LRIT3, CSK, SMARCA1, NAT8, LZTS3, BAMBI, KAT14, CCDC148, TSR2, VSIG10, GRK5, COX7C, RGMB, SMARCA5, FKBP1C, SNAPC5, SOX7, EAF2,
MEF2B, MEAK7, CLIC5, PHLDB2, TMEM125, PTEN, ALG14, SETD1B, BCL6, DNAAF9, POLR2A, LCE6A, FGB, KCND2, TMEM212, HNRNPR, TCAP, STIM2, VAX2, ATG9A, SMG1, KLHDC10, LRIG2, FDCSP, ARRDC3,
CENPN, SEPHS2, SHLD2, PAQR9, AGTR1, H2BC14, TINF2, PROX2, PRIMPOL, ENOSF1, C2orf15, MTERF1, LONP2, DAOA, CHRNE, TAF4, OR10G6, SOD2, LUZP1, RNF170, FANCM, COL4A5, PPP3CB, CDK17, GIMAP8,
ATG4B, TXNIP, RBM15, GBX2, ROCK2, ASB7, MOB4, ATP5MC1, MT1M, KCNH7, MAGI3, ACVR1B, MEOX2, OLFML2B, F8, COX11, THOC1, SSTR3, NARF, F2R, RBBP5, JAZF1, TFR2, HOXA2, ATP7B,
RAB20, SYS1-DBNDD2, SACM1L, LYN, GP5, PABPC1, ZNF286B, DMBT1, CCT6B, BLOC1S2, SEPTIN2, CCAR1, HSDL2, AMDHD1, CHEK1, CNNM2, MRPS30, DNAJA2, GPR176, PARP3, ZNF700, SENP7, TCIM, CCNB1IP1, PLEKHA3,
MON1B, MAP4K3, H2AC4, CKS1B, C10orf143, FBXO17, FETUB, RASSF4, ERICH5, ELK1, RNFT2, RIF1, DKKL1, HNRNPA3, HPGD, NEMF, APELA, DACH1, ANAPC5, RPL35A, KLHL23, SHANK2, ABR, MMAB, ZACN,
TNFSF10, IL6ST, FBXW4, CIRSR, UTP23, TIA1, SLC49A4, ZNF670-ZNF695, NFKBIA, ABLIM1, PCYT1B, KMT2A, HDAC1, WDCP, NR5A2, PALM2AKAP2, KIAA0753, BCL3, EFNA1, PTBP2, LRRC8A, NDUFAF5, KRAS, LTBP2, PRPF18,
HAAO, SGPP1, SMNDC1, FAM167A, CHDH, ABCA1, CLK1, SUPT16H, ATAD2, CALCB, SVBP, SFTPA2, RDH11, TWF1, ATF7IP2, RHOG, SAFB, STAT4, FRYL, FAM114A1, EGR1, FBLN5, FAM111A, LRRC8C, ANKZF1,
SLC35G1, ARHGAP10, MYO6, BCL11A, DUSP6, TCF7L2, NUS1, CEP78, GOLT1A, BCKDHA, ZCCHC14, NUDT9, NELFCD, NFKB1, OSTF1, INO80, PELP1, ADCY3, MAB21L4, UBE3C, CAPN7, TP63, CACNA1A, LYRM1, RPS26,
ABCF2, ZMAT4, KDELR2, ATG2B, VPS33A, PMM1, VSNL1, CREB3L3, ABCC2, SCARB2, CYFIP2, GRB2, SLC39A14, APOLD1, GNAO1, CREBRF, RBMX2, SYNJ2BP-COX16, RNF187, FASTKD3, MED16, RBMS1, SHB, GSE1, WDR19,
MIGA2, PDS5A, PDHB, EPHB2, CCDC30, MYOF, SLC26A3, CLGN, CHI3L2, GMDS, P4HTM, ATF1, EXOSC5, KLHL5, ARHGDIA, ZFAND3, STAP2, RBM23, RPL23, BEND3, PHKA2, SNX3, DOK6, JAM3, RPS11,
AGR2, KCND1, UBQLN1, CFAP184, RBM33, SNPH, CEP43, KMT2C, CUX2, TGIF2-RAB5IF, MMP10, LIN7A, MAB21L2, NEO1, BDH1, MICU3, CXCL3, BCAS2, SCN2A, AKR1B15, MITF, SRSF8, AASS, PDLIM5, PHKG1,
TRAJ49, SYDE2, SLC4A7, UTP15, HDX, TBP, POGK, SMAD3, OLFM3, SVIL, KCNK1, RPL9, SMARCA2, TRPC4, C5, LASP1NB, ETFB, CDC25A, ANKRD23, STARD6, DUSP11, CCDC178, CAPN1, GBP1, UFM1,
SEPTIN11, TGIF2, DHTKD1, EPC1, DIAPH3, SFTPA1, VPS50, SLPI, ZBTB34, ADNP, ANKRD11, TSLIG1, UVRAG, POLDIP3, NCOA4, EVI5L, CDKL2, MS4A8, OR4F15, SREBF2, MYO5C, TTC14, EIF2S3, NGDN, YJU2,
MEMO1, ACBD3, PSPC1, CISD1, STK11IP, TANGO6, SCAPER, P2RX7, GUCY1B1, SNRNP48, SLC2A2, FBXO16, RARS2, MTO1, RBM4, LAPTM4B, SFXN2, PIGC, KIF13A, FXYD1, FMO4, TMIE, RWDD1, SOX5, FAM171B,
PUS10, TRAJ21, ITGB1BP2, F12, UNCX, ZNF775, CD2, GC, ASH2L, ZDHHC16, MED24, SIX6, C11orf24, MAP3K5, C11orf52, UQCRB, ECT2, BLMH, SGMS2, REEP2, GJA1, TSPYL4, PCDH17, MED12, IL1R1,
NOS1AP, ZHX3, PPP1R3F, MAN2A1, DPCD, LEAP2, ST8SIA5, SLC25A53, ZC3H4, CRYGA, DLEU1, EEPD1, IGFBP1, FITM1, PLEKHG3, HINT3, GK, NSRP1, LPIN2, MBD3, DHX29, AADACL4, AIG1, ETFDH, PROC,
LIG4, GALR3, PRKAA2, FLRT3, DBI, STK40, PCSK5, ANKUB1, MED31, XRCC2, LRRC31, PPM1H, ADCY10, PET117, PLIN5, FZR1, NHSL2, SAMD5, SLC25A3, ANKHD1-EIF4EBP3, TRAK2, NUAK2, CRYL1, TTYH3, SSH1,
C1QTNF3, ATP9A, ADGRF3, PATJ, TK1, NPAS2, MEIOSIN, GLB1L3, ANKRD12, IL31RA, BCHE, SUCLA2, IL1RAP, ADH1B, SCUBE3, CMTM2, PLS3, FOXI3, BCL2L12, THSD7B, RPAP3, PHACTR2, CAPSL, STXBP5L, DEFB132,
AAK1, DET1, CCN3, FTSJ1, SNRNP70, PEX26, MN1, MAP2K7, DUSP9, OR10G4, ULBP3, SPATA33, DCAF16, ATP10B, KCNC3, POLR2D, MARS2, COA7, LECT2, SLC20A2, WDR12, RPL19, DBNDD2, KCNV2, BCR,
BNIP2, PJA2, COQ9, C9, ZNF213, FZD2, CLRN2, PRKAR1A, SLC16A11, LGI2, SLF1, L2HGDH, ETFA, CFDP1, ZNF474, SGTA, LARS2, HMOX1, APRT, NBDY, MAT2A, KSR1, TTI2, NAA38, TLL1,
PTGR3, USP40, TYW3, ZBED11, TUBB4B, ARMC1, SUGT1, BRCA1, TFAP2B, ALG5, DYNLT5, RMI1, UBE2C, METAP1, PNMT, FCRLA, ZNF286A, ETAA1, RPS12, MAIP1, SLITRK1, FDPS, C2orf69, SAMHD1, CHRNB3,
NAA15, FABP5, GTF2A2, OAZ2, GLB1, EDEM3, RBM14, MLH1, CHORDC1, RIN2, SNX7, BRINP3, RAB9A, ANGEL2, ZNF181, CBX3, FIGN, STAT5B, MYD88, SNRPB2, BLZF1, PGBD4, UBL3, ARRDC5, SIX3,
INO80D, ZC3H13, CLLU1-AS1, HBD, SQLE, MARCKS, S100G, PRELID3B, GGCX, SLTM, GNA14, SPCS3, ISCU, NR2C2AP, PLEKHA5, CEBPA, WNT16, STRIP1, CDC50A, ATP8B1, CACNB1, SYCP2L, TMEM156, INHBA, PYGB,
ETNK2, MTOR, ME3, PEX6, TMPRSS13, RASA1, DCPH1, DOP1A, PIP5K1C, ZFYVE26, FTCDNL1, INO80B-WBP1, ABCA8, ARHGEF28, SERTAD2, GPT2, IRF2BP2, LRRC69, NUDT8, CLDN23, MMADHC, ITIH2, LYST, MATR3, KNL1,
CYP2C8, MISFA, FBXO38, CA5A, PINX1, RSPH14, MRPL30, ETV6, SHC2, APBA3, AP3M2, ANTXRL, C4orf33, QNG1, C21orf91, TBC1D8B, TUBG1, CFAP43, N4BP2, MAP3K4, QDPR, INSRR, SOX21, TIMM10, TM2D2,
SLC22A1, ANGPTL4, ARHGEF37, TUBGCP3, GRIPAP1, PCCA, ANXA7, EIF3A, FRMD7, FOXA2, GTPBP1, SRI, SALL1, SKA2, XBP1, H1-0, ZBTB43, IER3IP1, BNIP3L, EHD4, SLC22A5, LMCD1, TOLLIP, ORC6, PTPN21,
EEA1, KIAA2013, KALRN, GSTA4, MTMR8, CAPRIN2, RAD9B, SPG11, VPS41, CERS5, IKZF4, TFF3, PKIB, FAM50B, PHF21B, HERC5, RAB33B, ITGA1, SZRD1, DDX54, ATP8B4, ISCA2, ANXA5, ZNF398, KBTBD3,
TOP2B, PLK3, CAP2, ACAD10, RASEF, ADH4, LRAT, AQP11, SP1, RIGI, SULF1, TGFB3, DYNC2H1, ERCC1, SULT1E1, TOGARAM2, RBCK1, RND1, AGMO, RBFOX3, MAP3K19, PPIG, TMCO6, ANKRD28, RALYL,
PRSS27, RNF34, TMOD1, C8A, EPHA7, RASGRP3, MREG, CDK2AP1, RTN4IP1, ATMIN, MYOZ2, RBM19, IGSF8, RIC8B, PLK2, ELK4, SLC38A2, DSP, PARD6B, MTREX, DTD2, CIPC, LRIG3, AMT, RBM25,
TIMM44, UBALD2, TRAJ22, ODAPH, KIFBP, LRP10, ZNF827, EIF4EBP3, SLC16A9, MIIP, SLCO1C1, MPZL1, DEPP1, PEX13, HNRNPH2, A1BG, H2AC7, WDR45, SOCS2, MGST1, CAAP1, UNK, BIK, CNOT1, CPVL,
CD1D, NUP107, PVR, ARHGAP20, TSPAN10, FAM76B, AKR1C2, IL20, BOD1L2, CPNE3, TXNDC16, RESF1, INTS7, HEATR5A, TAOK3, KBTBD6, NKX2-4, ILF2, UMPS, SFR1, KDM4A, PSMD2, APCS, NFAT5, FKBP4,
ALDOB, PPP1R21, EMC7, ARFIP1, PRL, COG3, DPH1, PIK3CA, DCUN1D3, ORC3, TMEM107, VKORC1L1, EIF1, MIR1915HG, LYZ, POLR1G, PLEKHH3, ATXN10, ITIH1, ANKHD1, MEP1A, CILK1, PREP, HEG1, CMTM8,
RPS24, CRACD, CSNK1A1, MEIS1, GOT1, CHST12, ADAMTS6, AFG2B, AGPAT5, ZBTB32, FAM117A, RPS15A, NCDN, USO1, C15orf40, SPATA1, TNFSF13, SLC30A7, HMG20A, GJB1, ECH1, CFAP70, GOLM1, USP6NL, PPP6R3,
FMNL2, PPP5C, PLA2G15, KPNA6, ZNF706, WNT5A, ARL1, CSTF2T, NOCT, NDUFS8, DNAJB5, PLA2G4E, TMEM69, HGD, WBP1, USP45, HNF4G, SIRT4, SYS1, RHOQ, ENPP3, SYNGR4, ADRA1B, DEDD, TSHZ2,
GART, DRG1, EPN3, COX7B, SPRED1, FGG, LRP2BP, TMTC3, TRAJ20, ABCA6, TMEM86A, STAG2, SIRT2, NPHS2, ATP1B1, ELAPOR2, ISYNA1, SPATA2, ITFG2, SNX2, TMEM126B, LNPK, LBP, MYC, DUSP7,
PHF20L1, CS, DEPTOR, TLR10, LIMCH1, IRF3, MTFR1, ZFX, SS18, ZNF423, ATF7IP, ZNF292, GSTP1, CKS2, LRG1, NCOA6, CCDC152, PC, RAD18, BEND5, KDM8, GALM, FBH1, TBL1X, CLCN4,
MED20, FOXD3, TGIF1, SENP8, VANGL2, ALDH3A2, IFT56, NRL, CPN2, SENP5, FOXG1, LOC100505841, DDX5, FNDC3B, PGR, SLC5A7, PNPLA7, COPB2, PLPPR2, AKR1D1, ABI1, SMARCA4, WFDC2, NPR2, SH3GL3,
SERPINI1, MYNN, SEL1L, RFLNA, FBXO33, PELI2, VAMP1, TSPAN8, IYD, INHBE, CH25H, TRAPPC8, COA4, KMT5C, FBXO7, C11orf71, TM2D1, SMLR1, PHYHIPL, ETV1, WNK1, CLHC1, RNASE8, RANBP6, TMEM178A,
KLHL38, NSUN5, UBE2K, FKBP15, PDIK1L, C19orf38, CCDC3, HECW1, ZDHHC2, PHTF1, CIP2A, RASAL2, ADAM9, SLC17A2, ASIC4, CARINH, RPS6KA5, LPXN, BAK1, BACE2, STPG2, GTF3C5, CDKL5, ASIC1, NINL,
CCDC28B, SAMD9, OMA1, INTS14, ZYG11A, CHPT1, YBX1, DNAAF1, XPO6, VAT1, F2RL2, YWHAZ, EXOC5, PLA2G4B, KDM1B, TMEM272, OASL, HERC6, ACBD5, ANKRD34A, RUFY3, R3HDM2, PSMB1, RAP1B, BACH2,
RNF20, CENPO, ZNF699, AMER1, APOC1, CXXC5, RBM26, IFT74, KCNS1, SNRPG, DCAF1, NALF1, CYP4A11, PPP2CB, BORCS7, PKP2, UBAP2L, KIAA1328, TBC1D32, CFAP90, PPP2R5E, TPGS1, C3orf85, MPND, RTKN,
PTGDR2, LGR5, CGN, OTOP3, H2AC11, WBP1L, HMBOX1, TRIM7, SART3, UPP2, ALOXE3, JADE3, COMMD2, USP28, GPRASP3, PRSS37, DACT3, DUSP4, SLC7A9, DDX42, SDHD, IRF2BPL, AFTPH, ACTN4, DIXDC1,
ARPC4-TTLL3, MSMP, CATSPERD, TMEM185B, CPPED1, KHDC4, FGA, ZC3H15, IL17RE, USP43, RAPGEF6, ST8SIA2, NOLC1, DCAF11, EPB41L5, BTF3L4, ARHGEF9, ACADL, LUM, GRIA3, NUP85, ITK, PRKRA, CUX1, H2BC15,
UNC5D, PSMB5, F9, ESS2, TFIP11, HMGXB4, PSTPIP1, SEMA5A, ID2, POSTN, SCML4, ESD, ZNF12, TRAJ50, RAD9A, KCNJ16, SPAG5, TANC1, TAFAZZIN, LINC03041, UTP4, ZNF184, NXNL2, PSMB7, AKAP1,
ALDH9A1, PHB2, MYEF2, IKZF2, MMS19, NDC1, SMC4, SGCE, DDX6, PHF19, H3C1, DCX, PPP4R3B, GPR151, PARP8, ADH1A, NUP88, CASP2, BIRC6, MLX, PDGFC, REPS1, ZBTB33, SCML1, USF3,
PHOSPHO2, ADSS2, BORCS8, USP20, IFT80, LRRC52, ZNF275, NRBF2, EHF, OGT, ACAA1, TRIM25, UBTF, ENO1, WDR74, TESK2, DOCK7, C6orf163, RNF44, SEMA6A, RRP9, MTARC2, GLIPR1L2, C17orf107, TMEM273,
SDCBP2, TENT2, PCDHB3, COX7A2, LINC02898, DIP2A, CER1, KAT2B, SPINK1, VTA1, ZCCHC2, UBE2L6, ZMYND10, NAA20, EXOSC1, TIMCC, TTC3, COX16, TAF3, PIP4P2, NEURL2, KIFC3, FDX2, CATSPERE, FKBP7,
ZNF22, ARHGEF11, QSER1, IMMP1L, HMGN5, MTNAP1, SLC22A25, GPBP1L1, CHST9, ZRANB2, ERBB2, DARS1, TMEM161A, ZFYVE21, SYT11, FTL, SH3BGRL, CCDC126, PEX1, RXFP2, PPP1R1C, SRF, SPAG17, PHF7, AR,
PTPRG, ST3GAL6, DNAJC12, ZNF670, ZBTB10, AKAP14, ZCCHC24, ATP11B, ZFP91-CNTF, OSGIN1, PGAM5, RIOK1, CYP3A4, GPAT3, CLXN, ABCB4, HMCES, ZNF484, MDH1, H4C1, RBM46, HMGCS1, GABPA, TMEM192, PLAGL2,
HLF, FANCB, QRSL1, TBC1D10B, IFIT3, TRAJ19, IPMK, MMP27, BLTP2, COA1, DNAJC30, ADRA1A, DPF3, WT1, ZNF317, DNASE2B, RFTN1, PKNOX1, YAE1, METTL25B, POU3F3, ABLIM2, SEC16A, RNF215, PRIM1,
SELENOH, GP2, PKD2L2, DLGAP5, EFL1, CNIH1, SLC18B1, CFHR5, N4BP2L1, IKZF5, CCDC38, PRNT, NMRK1, SH3PXD2B, TMX4, SLC31A1, PJVK, SLC17A3, ZFHX2, TAF15, ANO5, PLD1, AADAC, FAT4, ITGAV,
ANP32A, ANKRD55, SLAIN2, MBD5, INSM2, ZFP91, ATP1A1, KLF3, ZNF514, MDFIC, SPG7, CRYM, LUC7L3, BLTP1, IRX6, TNFRSF10D, IRS1, SENP1, ATF6, MYOC, EGF, NADK2, TYW2, RASSF10, POGLUT2,
OTOGL, CFI, SETD6, DCP1B, ACVR2A, H2AJ, FBXO21, KCNQ4, ZCCHC9, TCEANC2, ADAM7, NARS2, GGN, CELSR3, COPS3, FBXW5, KCNJ8, RANGRF, PLA2G4A, MCHR1, SH3RF1, MCOLN1, LIPN, TMEM63A, TSHZ1,
B3GLCT, CTTNBP2NL, SAA4, TROAP, AMMECR1, ENSA, KPNA1, GAB2, VPS4A, ZNF608, U2SURP, ROCK1, TNKS2, SLC25A21, PPP1R3D, OTUD5, C2CD4C, F13B, NAT2, UGT1A1, CLTCL1, SPATA17, GDF6, ASB13, SATL1,
AKAP8, SLC25A33, NDUFA1, BAZ2B, CCNT2, C16orf95, CTXN3, MTAP, TRIP12, PMPCB, SMC2, CWC22, ERH, HP, C5orf15, ARSB, LASP1, METTL25, TMCO1, KIF20B, LDLR, SMIM15, MAN1A2, EMG1, RAB23,
CBLC, PELO, CYP3A43, USPL1, KRT86, KRT18, MCEMP1, LDHB, BRI3BP, FHDC1, RRP15, ATXN1, TMT1B, ICE2, ADAM29, METTL24, ZNF462, ZFP90, NT5DC1, KLF16, NKRF, EGFR, KCP, TIMELESS, MRPL39,
SYT2, IFT70B, ESYT2, NR0B2, ANGPT1, SLC9B1, TTC19, ADAT2, PPP1CC, RUNX1T1, LRRFIP1, ZDHHC22, PAPSS1, RNF185, POU4F1, NAALADL2, IGSF10, CNOT10, SMIM10L2B, ASAP2, SPP2, RFC3, TMPO, MMP26, HNRNPLL,
CDNF, OR5F1, PRPF40A, SOD1, AMY2B, ABCB11, GLYCTK, MIGA1, RPL24, SPAST, DSE, PSAT1, ADAR, HAVCR1, ASB5, SFI1, WBP4, TAF12, AGT, TMEM245, MTHFS, CYSLTR2, PLK4, PI4KB, SRP14,
FAS, COPS7A, RIOK2, EXPH5, POC1B, PPHLN1, OIT3, POC1B-GALNT4, ZNF354A, ZNRF1, KLHDC9, SERPINA3, AZGP1, ZNF41, FMO3, AKIRIN2, AGPAT4, INSIG2, CYP1B1, SS18L1, TOMM70, CFAP68, GSK3A, ZNF691, SERPINA11,
XAB2, KCTD16, FGGY, MRPL41, AVIL, PSME3IP1, SCARA3, NAPG, KAT8, TM7SF3, BLVRB, ECHDC2, CADM2, RNF186, KMT2E, DENND2C, SLC1A3, TRIR, EPM2AIP1, CYP2C18, USP21, DUOXA1, TICAM2, DTWD1, NAT1,
SMIM13, ECM2, FRK, PMAIP1, FNBP4, MAPK7, ARHGAP19, ARFGAP2, PET100, POLD2, MACROD2, SETD4, USP37, HDAC8, NEK10, CP, STX17, YEATS4, GPATCH2, UBE3D, PRADC1, TRIM33, CXCL1, CAMTA1, DAB1,
N4BP2L2, CYP4V2, ZNF229, PAFAH1B1, ZNF664, DHX8, AK4, TMEM105, CCDC158, HAVCR2, C4BPA, DMWD, LRP12, NDST3, AMOT, LRRC28, SERPINB8, TLCD5, DNAJC1, PGBD1, XPC, ZNF491, NUP155, TCOF1, COA6,
GALNT4, DDI2, CEP55, PABIR1, AFG3L2, ALS2CL, CCND1, PDS5B, CYP4A22, C3orf86P, NIM1K, PHF21A, MARK1, CDCA5, GGPS1, LAPTM4A, SNX16, EIF3J, GAN, RAB43, CDK2, LHX9, FCSK, PYCR2, RXRG,
CDC14B, TPST2, DTYMK, PCBD1, MVK, C8G, WDR87, HBP1, RAB3D, ELP1, SSR3, SGMS1, RAB36, DDO, NDUFA5, JMJD7, TCTA, PSD4, SH3BGRL2, PGLYRP2, PSMD9, LONP1, SLC25A30, CPEB4, EXOSC8,
KYNU, SOX4, CCN2, ASB4, SPSB3, TXLNA, HMGB1, NOL6, PABPC5, ZNF836, KDSR, HOXD10, BORCS7-ASMT, APBB1, POU2F1, ZCWPW2, WDR44, CCNP, ROBO1, ERCC2, EIF6, MOSPD2, RFC1, HSPH1, LAMC2,
UXT, PSMA3, AZIN2, SULT2A1, C4orf46, OR10V1, CAPZA2, APOF, TRPC4AP, UGT1A3, MIA3, FOXN3, STUM, RBP4, TMEM201, VPS37C, CDH18, ALCAM, DNAJC5B, TFB1M, CCDC117, TOMM5, BCOR, ANAPC16, CPA2,
KIF1B, PDCD10, SGK3, CTCFL, BOD1, C2orf42, TSG101, TXNDC11, GLA, SESN3, HSPD1, INTS6L, CSN3, CAND1, PPP2R2B, DCLRE1A, DNAH6, STAT3, SLC22A9, IGFALS, EBLN2, ZNF428, TMEM169, MRPL14, PREX2,
TRIB3, SLC25A27, IKBIP, PRG4, TMEM126A, IGF2BP1, IGLV7-46, PDX1, AMBP, AP3D1, SEMA4B, ACAT1, CHI3L1, SEPHS1, CDCA2, BAIAP2L1, ZNF281, SGO1, DENND4C, SETDB2, GFPT1, RNF13, ZNF517, IWS1, HEY1,
ZNF804A, CNTD1, CHD1L, STRN, GBF1, LRRC9, QPCTL, ZNHIT6, RAD51B, ZNF793, HAL, MFN2, HAGH, DAPK2, CPM, S100A10, RAB3GAP1, RUFY1, NDUFAF4, IFI16, KLHL10, FICD, H2BC4, FAM135A, VWA5A,
SNX33, PLIN1, BMPR1A, KDM2B, ZNF345, SLC17A1, VEZF1, KLHL1, LRRC25, PRR13, HPR, RAB11B, CHD9, BUD31, MAF, PSMA1, ACAA2, ST20, ANGPTL3, CREB3L1, MIER1, NGEF, UCKL1, MLPH, KRT222,
NRGN, C17orf75, C2CD5, SF1, CD302, IRF2, TTR, GBP7, FAM227B, JTB, AP3S1, PPP1R3B, BRD3OS, EMP1, XRCC3, MYDGF, CHD7, LOXL4, ASXL2, CSE1L, TNFRSF21, MTSS1, DNAJC22, AP1AR, RLIM,
G6PC1, TP53I13, TMEM139, TOR1AIP1, PFDN1, TRMT61A, G3BP2, CYP2C19, FAM32A, IRS2, MRTO4, ALDH5A1, KITLG, PTPRZ1, FBXL19, CFAP20, UGT1A4, SEPSECS, RPP30, GALNT7, PARP9, BRD10, SPIN2B, TMEM94, ERI2,
PTCD3, S100A1, TARBP1, CLASP1, RNF114, APOA2, ZBTB18, RNF125, G0S2, TBL1Y, DHCR7, TWF2, ALG11, PIGK, UNC119B, TRDMT1, OS9, ALDH16A1, SLCO1B1, LAMTOR1, SLC2A8, RHBDL3, CCNG1, TRIM8, PRDM4,
GRB14, LGALS8, GUF1, GCLM, RBM48, RAD52, PHC1, LBHD1, TLE6, C21orf58, CEACAM16, AK2, FAM91A1, LYRM7, NNT, UBXN4, RAD51, RMND1, SEC31A, PDZK1, ZBTB8B, NUP35, NFATC1, CCDC81, MISP3,
MCRIP1, NWD2, CREG2, ZWILCH, DEPDC1B, STON2, SH3D19, MRPS5, TUBB2B, BLCAP, TAF11, FZD3, PLRG1, IBTK, MEIS2, PIM2, NCMAP, SLC28A1, RRP1B, NUDT2, DPH3, OR10J1, GNL3, TRAF7, CD63,
CNTLN, NOL11, KATNB1, ELOVL6, VAV2, NCKAP5, ROR1, IFT88, MINDY4, CEBPD, DAO, NR1H4, PIM1, GCAT, LEO1, PLAG1, CCNY, SLC19A3, ACOT4, APBB1IP, CATSPERT, ARPC4, SPNS2, BCKDHB, CCT8,
RELCH, PTDSS1, UTS2B, VNN3P, TAF10, GTF2E1, PRR11, ITGAE, PPFIBP2, TMEM214, ZNF148, CDO1, NR4A3, AMELX, OIP5, RDX, PCM1, SH3GL1, SRSF4, RPL34, GTF2A1, SH3PXD2A, SLC25A13, KNSTRN, FLOT2,
CNOT8, ZBTB41, RNMT, ORMDL3, TAF7, MGST3, NMB, ANKH, TMEM250, NOTCH1, RPL15, RAD23B, PREX1, VSIG1, SLC43A3, RNF103, C8B, PPP2R1B, IGF2BP3, ARRB2, CACUL1, ING3, MICOS13, GOLPH3
